Organism: Homo sapiens
Source: Harmonizome dataset HMDB Metabolites of Enzymes
Set type: metabolite
Association: protein-metabolite associations by manual literature curation
Measurement: association by literature curation

Genes (77):
PLSCR1 PLA2G4F LPCAT3 LPCAT1 PITPNM2 LYPLA2 PEBP4 PLA2G2E APOA5 PLD4 ATP8A1 PITPNA CHKA PLSCR3 PLA2G4E LYPLA1 PEBP1 ATP8A2 LCAT ATP8B1 PLTP PLD2 PLSCR4 ATP9A LPCAT2
ATP11B PLA2G2A PLD3 ATP10B ATP10A ATP10D SCGB1A1 PLD1 PLCD3 PITPNM1 PCTP PLA2G12A PITPNM3 PCYT1A MOGAT2 PITPNB PLA2G4D CHPT1 PLA2G3 CLC PLA2G1B PLA2G4A BDH1 PLA2G5 PLA2G2F
PLA2G10 PEMT SGMS2 PLA2G4C ABCB4 ATP11A PLSCR2 PLA2G15 PLA2G12B ATP8B4 PLA2G6 ATP11C PTDSS1 ATP8B3 PLB1 PLD6 ARFGAP1 PLSCR5 CEPT1 ATP8B2 PLA2G4B LRAT PLA2G2C PLA2G2D PCYT1B
PNPLA6 SGMS1

Gene set: PC(16:1(9Z)/20:3(5Z,8Z,11Z))
Link: http://www.hmdb.ca/metabolites/HMDB08013
